Low grade B-cell lymphoma
Homo sapiens, Enrichr library DisGeNET

Set type: genes associated with a disease
Resource: https://www.disgenet.org

Genes (14):
BCL2, BCL6, BIRC3, CXCR3, GNA15, KRT20, MALT1, MIB1, MME, MS4A1, MYD88, PTPRC, RTEL1, TP53
